Compound: CHLOROTRIANISENE
Species: Homo sapiens
Database: Probes & Drugs

Targets (16):
- LEF: biochemical pActivity 4.6
- ESR2 (estrogen receptor 2): modulator; drug target
- MAPT (microtubule associated protein tau): biochemical pActivity 5.25
- KDM4E (lysine demethylase 4E): biochemical pActivity 4.55
- TSHR (thyroid stimulating hormone receptor): biochemical pActivity 4.4
- ADORA3 (adenosine A3 receptor): biochemical pActivity 4.55
- HSD17B10 (hydroxysteroid 17-beta dehydrogenase 10): biochemical pActivity 4.4
- NPSR1 (neuropeptide S receptor 1): biochemical pActivity 5.1
- LMNA (lamin A/C): biochemical pActivity 6.55
- HIF1A (hypoxia inducible factor 1 subunit alpha): biochemical pActivity 5.0
- ADRA1A (adrenoceptor alpha 1A): cellular pActivity 4.68
- CYP2C19 (cytochrome P450 family 2 subfamily C member 19): biochemical pActivity 7.0
- ESR1 (estrogen receptor 1): agonist; biochemical pActivity 6.09
- HPGD (15-hydroxyprostaglandin dehydrogenase): biochemical pActivity 4.55
- ALDH1A1 (aldehyde dehydrogenase 1 family member A1): biochemical pActivity 4.55
- PTGS1 (prostaglandin-endoperoxide synthase 1): biochemical pActivity 6.85
